Organism: Rattus norvegicus
Source: Rat Genome Database disease ontology annotations
Evidence codes: ISO sequence orthology

Genes annotated directly (4):
- Col2a1 (collagen type II alpha 1 chain): ISO from CTD; ISO from OMIM; ISO from ClinVar PMID:10982970; 1 more
- Cul4b (cullin 4B): ISO from ClinVar PMID:25741868
- Gnas (GNAS complex locus): ISO from ClinVar PMID:21525160
- Tmem208 (transmembrane protein 208): ISO from ClinVar PMID:25741868

Further genes annotated to more specific terms (1):
- Nek9 (NIMA-related kinase 9)

Disease: Legg-Calve-Perthes disease
An osteochondrosis that results in death and fracture located in hip joint.
Identifier: DOID:14415
Synonyms: Calve - Perthes' disease; coxa plana; juvenile osteochond-hip/pelvis; juvenile osteochondrosis of hip and/or pelvis; juvenile osteochondrosis of hip and pelvis; LCP
Parent terms: is a osteochondrosis; is a Femur Head Necrosis
Child terms with annotated genes: ARTHROGRYPOSIS, PERTHES DISEASE, AND UPWARD GAZE PALSY (1)
